# Astrocyte, Blood vessel

Organism: Homo sapiens
Source: CellMarker 2.0
Tissue: Blood vessel
Condition: normal

Marker genes (1):
- AQP4 (aquaporin 4): experiment (PMID 32401820)

Cell Ontology: CL:0000127
Papers: Vascularized human cortical organoids (vOrganoids) model cortical development in vivo. PLoS biology 2020 (PMID 32401820)
